Organism: Homo sapiens
Source: DGIdb

Targets (4):
- GAA (alpha glucosidase): DTC
- HSD17B10 (hydroxysteroid 17-beta dehydrogenase 10): DTC
- POLH (DNA polymerase eta): DTC
- TP53 (tumor protein p53): DTC

Compound: CID 667285
